Organism: Homo sapiens
Source: Enrichr library DisGeNET
Set type: genes associated with a disease
Resource: https://www.disgenet.org

Genes (90):
ACAN, ADAMTS17, ADAMTS9-AS2, ADAMTSL3, ADCY9, ADGRG6, AGBL4, AMZ1, ANAPC13, ANKS1A, ARL15, BABAM2, BBX, BDNF-AS, BLTP3A, C5orf67, CABLES1, CADM2, CCDC91, CCNJL, CEP120, CEP295, CPEB4, CWC27, CYP17A1,
DIS3L2, DNAH10, DNAJB4, DNMT3A, EFEMP1, ETV5, FER, FNDC3B, FOXO3, FTO, GBE1, GCKR, GDAP1, GNA12, GPR61, HHIP, HOXA11, HOXC4, HOXC5, IL1RAPL1, IPO9-AS1, IQCJ-SCHIP1, ITGB6, ITGB8, JAZF1,
KAT8, KCTD19, LCORL, LHX2, LIN28B, LINC00907, LINC01122, LINGO2, LOXL1, LTBP1, MAP2K5, MIR3936HG, MYO1F, NAV1, NRXN3, NT5DC2, PCSK5, PEPD, PPP2R3A, PTCH1, QPCTL, RSPO3, RYBP, SH2B1, SLC22A4,
SLC39A13, SMASR, SRPK2, SUFU, SV2C, TBX15, TCF7L2, TGFB2, TOMM40, TPH2, TRIM66, TSEN15, ZBTB38, ZNF423, ZNRF3

Set: Waist Circumference
